ENO3 (Homo sapiens): relations recorded in curated interaction databases

ENO3 interacts with ADAR (IntAct) [PMID 22810585]; AGO2 (BioGRID) [PMID 29955039]; AGRN (BioGRID) [PMID 29872149]; AKR1B1 (BioGRID) [PMID 26344197]; ALDH4A1 (BioGRID) [PMID 26344197]; ALDOA (IntAct/BioGRID) [PMID 23414517]; APEX1 (BioGRID) [PMID 28986522]; APP (BioGRID) [PMID 21832049]; ARHGAP24 (BioGRID) [PMID 36168627]; ATP5PF (BioGRID) [PMID 26344197]; BAG1 (BioGRID) [PMID 34428256]; CALR (BioGRID) [PMID 26344197]; CAMK2D (IntAct/BioGRID) [PMID 32707033]; CAT (BioGRID) [PMID 26344197]; CYLD (BioGRID) [PMID 27591049]; DCTN1 (IntAct/BioGRID) [PMID 23414517]; DLD (IntAct/BioGRID) [PMID 29128334]; DLST (IntAct/BioGRID) [PMID 29128334]; DSP (IntAct/BioGRID) [PMID 23414517]; DUT (BioGRID) [PMID 26344197]; EEF1A1 (BioGRID) [PMID 22939629, 26344197]; ENO1 (IntAct/BioGRID) [PMID 22939629, 28514442, 33961781, 35271311]; ENO2 (IntAct/BioGRID) [PMID 26186194, 26344197, 28514442, 33961781]; FABP5 (BioGRID) [PMID 26344197]; FKBP1A (BioGRID) [PMID 26344197].
ENO3 interacts with FKBP1B (BioGRID) [PMID 26344197]; FKBP2 (BioGRID) [PMID 26344197]; FOXO1 (BioGRID) [PMID 36964488]; GAPDH (BioGRID) [PMID 26344197]; GPI (BioGRID) [PMID 22939629]; GPX4 (BioGRID) [PMID 26344197]; HEXIM1 (BioGRID) [PMID 29845934]; HINT1 (BioGRID) [PMID 26344197]; HSD17B10 (IntAct/BioGRID) [PMID 26344197, 29128334]; HSPB2 (IntAct/BioGRID) [PMID 26465331]; HSPB8 (IntAct/BioGRID) [PMID 32707033]; HSPE1 (BioGRID) [PMID 26344197]; IQCB1 (IntAct/BioGRID) [PMID 21565611]; KALRN (IntAct/BioGRID) [PMID 23414517]; LARP7 (BioGRID) [PMID 29845934]; LATS1 (BioGRID) [PMID 35941108]; LINC01554 (BioGRID) [PMID 30809309]; MAN2A2 (IntAct/BioGRID) [PMID 23414517]; MAP1B (BioGRID) [PMID 35777956]; MAPT (IntAct) [PMID 35063084]; MMGT1 (BioGRID) [PMID 27342126]; MTMR14 (IntAct/BioGRID) [PMID 23414517]; NEB (IntAct/BioGRID) [PMID 23414517]; NME2 (BioGRID) [PMID 26344197]; P4HB (BioGRID) [PMID 26344197].
ENO3 interacts with PDE4DIP (IntAct) [PMID 21569246]; PGAM1 (BioGRID) [PMID 26344197]; PGK1 (BioGRID) [PMID 26344197]; PGK2 (BioGRID) [PMID 26344197]; PGM1 (IntAct/BioGRID) [PMID 23414517]; PKM (IntAct/BioGRID) [PMID 22939629, 23414517]; PLEKHA4 (BioGRID) [PMID 31091453]; PNKD (HPRD) [PMID 15188056]; PPIB (BioGRID) [PMID 26344197]; PRKN (BioGRID) [PMID 35256949]; PUS7 (BioGRID) [PMID 26344197]; SGCG (IntAct/BioGRID) [PMID 23414517]; SNAPIN (IntAct/BioGRID) [PMID 23414517]; SOD1 (IntAct/BioGRID) [PMID 26344197, 29128334]; SOD2 (BioGRID) [PMID 26344197]; SPOP (BioGRID) [PMID 32905556]; SPRTN (BioGRID) [PMID 33567341]; SPTB (IntAct/BioGRID) [PMID 23414517]; STIP1 (BioGRID) [PMID 26344197]; TAGLN (BioGRID) [PMID 26344197]; TAGLN2 (BioGRID) [PMID 26344197]; TAGLN3 (BioGRID) [PMID 26344197]; TCAP (IntAct/BioGRID) [PMID 23414517]; TFCP2 (BioGRID) [PMID 31501420]; TKFC (BioGRID) [PMID 22939629].
ENO3 interacts with TKT (BioGRID) [PMID 26344197]; TPI1 (BioGRID) [PMID 26344197]; TRAPPC2 (IntAct/BioGRID) [PMID 23414517]; TRAPPC2B (BioGRID) [PMID 23414517]; TRIM63 (BioGRID/HPRD) [PMID 18468620]; TRIM67 (BioGRID) [PMID 36215168]; TTN (IntAct/BioGRID) [PMID 23414517]; TXN (BioGRID) [PMID 26344197]; USP11 (BioGRID) [PMID 33567341]; YAP1 (BioGRID) [PMID 31501420].